Gene-disease associations from all sources, text mining included, DisGeNET
Organism: Homo sapiens

Stage IIB Osteosarcoma AJCC v7: CIP2A
Stage III Adult Liver Cancer AJCC v7: GDF15
Stage III Carcinoma of Stomach: DHODH
Stage III Cervical Cancer AJCC v6 and v7: CD44, TP53
Stage III Cervical Cancer AJCC v8: CD44, TP53
Stage III Hepatocellular Carcinoma AJCC v7: NR1I2
Stage III Liver Cancer: GDF15
Stage III Lung Cancer: CD274
Stage III Lung Cancer AJCC v6: CD274
Stage III Lung Cancer AJCC v7: CD274
Stage III Lung Cancer AJCC v8: CD274
Stage III Ovarian Cancer AJCC v8: HGF, ITGA5, TP53, TP73, ARHGAP24
Stage III Prostate Carcinoma: LPL, MYC
Stage III Rectal Cancer AJCC v6: UCHL5
Stage III Rectal Cancer AJCC v7: UCHL5
Stage III Rectal Cancer AJCC v8: UCHL5
Stage IIIA Adult Liver Cancer AJCC v7: GDF15
Stage IIIA Breast Carcinoma: ERBB2, NCR1
Stage IIIB Adult Liver Cancer AJCC v7: GDF15
Stage IIIB Breast Carcinoma: TP53
Stage IIIB Colon Cancer AJCC v7: MIR192
Stage IIIB Colon Cancer AJCC v8: MIR192
Stage IIIC Adult Liver Cancer AJCC v7: GDF15
Stage IIIC Colon Cancer AJCC v7: PLAT, C20orf181
Stage IIIC Colon Cancer AJCC v8: PLAT, C20orf181
Stage IS Testicular Cancer AJCC v6 and v7: AFP
Stage IS Testicular Cancer AJCC v8: AFP
Stage IV Adrenal Cortex Carcinoma AJCC v7: SST
Stage IV Adult Liver Cancer AJCC v7: GDF15
Stage IV Colon Cancer AJCC v8: MTHFR
Stage IV Colon Carcinoma: MTHFR
Stage IV Esophageal Squamous Cell Carcinoma: ADRA1D, BRCA1, BRAF, LTA
Stage IV Hypopharyngeal Carcinoma AJCC v7: TP53
Stage IV Hypopharyngeal Squamous Cell Carcinoma AJCC v7: TP53
Stage IV Laryngeal Carcinoma: ECM1
Stage IV Liver Cancer: GDF15
Stage IV Lung Squamous Cell Carcinoma AJCC v7: PIK3CA, PIK3CB, PIK3CD, PIK3CG
Stage IV Ovarian Cancer AJCC v6 and v7: EGFR, TGFA
Stage IV Ovarian Cancer AJCC v8: EGFR, TGFA
Stage IV Pancreatic Cancer AJCC v6 and v7: TYMS
